TG(18:0/20:5(5Z,8Z,11Z,14Z,17Z)/18:3(6Z,9Z,12Z))
Homo sapiens, Harmonizome dataset HMDB Metabolites of Enzymes

Link: http://www.hmdb.ca/metabolites/HMDB45383
Set type: metabolite
Association: protein-metabolite associations by manual literature curation
Measurement: association by literature curation

Genes (34):
- LPL (lipoprotein lipase)
- CETP (cholesteryl ester transfer protein)
- MTTP (microsomal triglyceride transfer protein)
- MGLL (monoglyceride lipase)
- MOGAT1 (monoacylglycerol O-acyltransferase 1)
- PNLIP (pancreatic lipase)
- CD36 (CD36 molecule (CD36 blood group))
- APOA4 (apolipoprotein A4)
- APOE (apolipoprotein E)
- P4HB (prolyl 4-hydroxylase subunit beta)
- CPT2 (carnitine palmitoyltransferase 2)
- LIPE (lipase E, hormone sensitive type)
- APOB (apolipoprotein B)
- DGAT2 (diacylglycerol O-acyltransferase 2)
- LIPF (lipase F, gastric type)
- PNPLA4 (patatin like domain 4, phospholipase and triacylglycerol lipase)
- SLC27A1 (solute carrier family 27 member 1)
- MOGAT3 (monoacylglycerol O-acyltransferase 3)
- CPT1B (carnitine palmitoyltransferase 1B)
- CEL (carboxyl ester lipase)
- APOC3 (apolipoprotein C3)
- PLB1 (phospholipase B1)
- DGAT1 (diacylglycerol O-acyltransferase 1)
- PNPLA3 (patatin like domain 3, 1-acylglycerol-3-phosphate O-acyltransferase)
- LIPA (lipase A, lysosomal acid type)
- LIPC (lipase C, hepatic type)
- MOGAT2 (monoacylglycerol O-acyltransferase 2)
- APOA5 (apolipoprotein A5)
- CPT1A (carnitine palmitoyltransferase 1A)
- PNLIPRP1 (pancreatic lipase related protein 1)
- PNLIPRP2 (pancreatic lipase related protein 2 (gene/pseudogene))
- LIPG (lipase G, endothelial type)
- APOA1 (apolipoprotein A1)
- CES1 (carboxylesterase 1)
